# rhabdomere R7

Organism: Drosophila melanogaster
Source: FlyBase phenotype annotations (phenotypic class, or the anatomical structure affected)

Any rhabdomere (FBbt:00004212) that is part of some photoreceptor cell R7 (FBbt:00004225).

Genes whose perturbation gives this phenotype (11):
- amos (absent MD neurons and olfactory sensilla): amos<Roi-1> PMID:11861566
- ben (bendless): ben<1> PMID:8182464; ben<1> PMID:8394720
- chp (chaoptin): chp<SS52> PMID:24705015; chp<MB05115>
- msk (moleskin): msk<5> (somatic clone) PMID:17110483
- oc (ocelliless): oc<uvi> PMID:12967559
- prom (prominin): prom<2> PMID:11782408
- rdgA (retinal degeneration A): rdgA<unspecified> PMID:1569127
- rdgB (retinal degeneration B): rdgB<2> PMID:9334340
- sev (sevenless): sev<AF1> (heat sensitive) PMID:1658781; sev<AO1> (heat sensitive) PMID:1658781; sev<AK1> PMID:1658781; 14 more
- ttk (tramtrack): ttk<1> PMID:8504931
- tutl (turtle): tutl<23> PMID:24174674

Identifier: FBbt:00004226
Parent terms: is a rhabdomere of eye photoreceptor cell; part of photoreceptor cell R7
